Gene list: Perisynaptic space
Species: Homo sapiens
Database: Enrichr library Jensen COMPARTMENTS
Set type: proteins located in a subcellular compartment
Resource: http://compartments.jensenlab.org/

Genes (37):
SLC6A4, SLC1A3, HTR2A, GRIN2B, SLC6A11, GRIN2A, SLC17A7, ACAN, AQP9, UBE3A, DPP3, DPP4, SERPINI1, GJB6, SLC7A11, AQP1, GRM1, AQP7, PSEN2, SLC1A1, TGOLN2, SLC1A6, AQP4, STC1, PTPRZ1,
CASTOR3P, TRIT1, LAP3, SLC1A2, EDA, NCAN, HTR1A, SLC6A1, BCAN, SLC6A12, GRIA2, CHRNA4
